Set: tRNA modification (GO:0006400)
Species: Caenorhabditis elegans
Database: WormEnrichr library GO Biological Process GeneRIF Predicted zscore
Set type: genes predicted for the term from their co-expression with genes already linked to it

Genes (200):
aap-1, aka-1, apc-1, apc-17, aspm-1, atl-1, bath-11, bath-12, bath-14, bath-15, bath-19, bath-21, bath-22, bath-27, bath-3, bath-34, bath-7, bltp-2, brap-2, btf-1, C09D4.4, C09E7.8, C13G5.2, C16C8.21, C17G10.1,
C18H2.2, C27D8.4, C27F2.7, C28A5.1, C30G12.6, C32D5.10, C50B6.3, citk-2, cku-70, clk-2, coh-4, czw-1, dars-2, dcaf-1, ddx-19, dom-3, duo-1, duo-2, duo-3, egg-3, ego-1, elpc-1, eri-1, F10B5.2, F26G1.1,
F31F6.2, F33G12.3, F44B9.8, F52C6.3, F52C6.4, F54D10.4, F55A11.4, F55A3.7, F56D2.2, F57C9.4, F59H6.2, fask-1, fbxa-122, fbxa-193, fbxa-197, fbxa-198, fbxa-206, fbxa-207, fbxa-212, fbxa-217, fbxc-44, fcd-2, fzo-1, gcn-2, gldr-2,
glp-1, gon-4, gro-1, H04D03.2, har-2, helq-1, herd-1, heri-1, him-1, him-17, hira-1, hop-1, hrpk-2, htp-3, ints-2, ints-4, isw-1, K05C4.4, K06B9.4, K11H3.4, klp-19, let-716, M01F1.8, M162.9, meg-4,
met-2, mip-2, morc-1, mre-11, msh-2, msh-5, msh-6, mtk-1, mtr-4, mut-14, mut-7, nefr-1, nfx-1, nhr-249, nmy-2, nol-10, nos-1, npp-10, npp-15, npp-21, npp-6, nprl-3, ocrl-1, ogr-2, orc-4,
pgs-1, pid-5, pik-1, pold-1, pole-1, polq-1, popl-1, R05D3.12, R06C7.2, R10H10.7, R119.1, R11D1.1, rad-50, rad-54.L, rde-3, rev-3, rmh-1, rod-1, rpap-2, rpc-1, rpoa-2, rrf-3, rtel-1, scc-1, set-14,
sin-3, slr-2, smc-4, smc-5, smc-6, smgl-2, snpc-1.4, snpc-4, spd-5, suf-1, sun-1, T07F8.1, T14B4.1, T16G12.6, T26A5.2, T28A8.6, tbcd-1, tbck-1, toe-1, tpp-2, trr-1, ttc-17, unc-59, vps-51, vps-8,
W06A11.4, wago-1, wdr-83, wrn-1, Y102A5C.35, Y110A7A.9, Y24F12A.1, Y35H6.3, Y37H2A.18, Y37H2A.7, Y37H9A.1, Y43E12A.3, Y53C10A.1, Y57A10A.2, Y57A10A.4, Y57A10A.5, Y57A10A.7, Y71H2B.11, Y73F8A.37, ythc-2, zim-3, ZK973.1, ztf-20, ztf-8, zyg-9
